# PMC4459818-emmm0007-0788-sd2.xls-Table S2-Table S2 P Values Of Figure 1 Differential Expression Of UPR Genes In AR High AR Medium And AR Low Samples From TCGA Provisional Prostate Cancer Cohort AR

Organism: Homo sapiens
Source: Enrichr library Rummagene transcription factors
Set type: gene sets mined from supplementary tables of open-access papers
Resource: https://rummagene.com/

Genes (88):
AMFR, AR, ATF4, ATF6, ATF6B, ATXN3, BAX, CALR, CANX, CCT4, CCT7, CEBPB, CREB3L3, DDIT3, DERL1, DERL2, DNAJB2, DNAJB9, DNAJC10, DNAJC3, DNAJC4, EDEM1, EDEM2, EDEM3, EIF2A,
EIF2AK3, ERN1, ERN2, ERO1A, ERO1B, ERP44, FBXO6, FKBP5, GANAB, GANC, HERPUD1, HSPA1B, HSPA1L, HSPA2, HSPA4, HSPA5, HSPH1, HTRA2, HTRA4, HYOU1, INSIG2, MANF, MAPK10, MAPK8, MAPK9,
MBTPS1, MBTPS2, NDRG1, NPLOC4, NUCB1, OS9, PDIA3, PDIA5, PFDN2, PFDN5, PPIA, PPP1R15A, PRKCSH, RNF139, RNF5, RPN1, SCAP, SEC62, SEC63, SEL1L, SELENOS, SERP1, SGK1, SIL1, SREBF1,
SREBF2, SYVN1, TCP1, TOR1A, UBE2G2, UBE2J2, UBXN4, UFD1, UGGT1, UGGT2, USP14, VCP, XBP1

Study: PMC4459818
